# Parasitic helminthiasis infectious disease

Organism: Homo sapiens
Source: Enrichr library Jensen DISEASES
Set type: genes associated with a disease
Resource: http://diseases.jensenlab.org/

Genes (13):
ARG1, CCL11, CD8A, FOXP3, IFNG, IL1B, IL33, IL6, IL9, MT-CYB, RETNLB, STAT6, TLR4
